# Uridine-cytidine kinase family (UCK)

Organism: Homo sapiens
Source: HGNC gene groups

Uridine-cytidine kinase (UCK) is a pyrimidine ribonucleoside kinase that catalyzes the phosphorylation of uridine and cytidine to their monophosphate forms, UMP and CMP, respectively. This is the first step in the pyrimidine salvage pathway and is thought to be rate-limiting. There are three human genes that encode UCK activity [EC 2.7.1.48]. References: PMID:35583288.

Members (3):
- UCK1 (uridine-cytidine kinase 1)
- UCK2 (uridine-cytidine kinase 2)
- UCKL1 (uridine-cytidine kinase 1 like 1)

Identifier: HGNC group 3662
